microRNA set: Cald1
Species: Mus musculus
Database: miEAA, NPInter mature

microRNAs (5):
- mmu-miR-539-3p
- mmu-miR-378a-3p
- mmu-miR-654-3p
- mmu-miR-200c-3p
- mmu-miR-18a-3p
